Organism: Homo sapiens
Source: Harmonizome dataset GWASdb SNP-Disease Associations
Set type: disease
Association: gene-disease associations by manual GWAS curation
Measurement: genetic association by data aggregation from genome-wide association and other genetic association studies

Genes (179):
HLA-DQA1, FCER1A, IL13, TNFRSF13B, STAT6, ACKR1, IFIH1, RAD50, IL4R, CLEC16A, LINC00299, TNFSF13, HLA-A, LRP1, HLA-DPA1, ZBTB39, WWP2, LPP, DGKZ, UBE2R2, COL26A1, SUCLG2, CARINH, FAS, SIK2,
UBAP2, HLA-H, POLR1HASP, HLA-DPB1, SLC19A4P, HLA-J, HDAC4, CASR, NRCAM, HSF2BP, HLA-DQB1, MSI2, TBC1D1, FOXP1, DOT1L, MICA, TBC1D31, PCDH15, CD86, CARD14, MAK, TRIM26, IL40, LRP1B, LAMC3,
NRP1, PPP2R2B, PPP2R1B, CDH11, FMN2, GABRR2, CSTA, RFC3, LOC440600, MTCL1, ITGB2, SHROOM3, CNTN4, MYH13, MAP2, EDAR, FAM162A, FAXC, ECT2L, IRF8, HCG9, TMPRSS7, DRD2, CDK6, TIMMDC1,
CNTNAP2, CD80, C15orf40, GSK3B, LVRN, KCNIP1, OR10J1, RELN, ASTL, AAA1, ST6GALNAC3, GDE1, RORA, ETV5, PARP9, PTPDC1, CFTR, KIF26B, RAC2, ADGRB1, PTPRG, AHI1, P2RX7, ARHGAP31, TRIM31,
SRL, PLCB1, SETBP1, CADM3, CELF1, DOCK2, FGGY, GRM5, SORCS2, MAP6D1, OSBPL10, ZNF622, KPNA1, UBE2Q1, ABCG1, MTARC1, TK1, RYR3, PDE4D, LRP6, MYO18B, FOXN3, CSMD1, DACH2, RAB11FIP4,
ZNF185, PHACTR2, CAMKMT, DNMBP, ARHGAP30, GLIS3, RHBG, CD46, FAM167A, CCDC50, COPS9, GUCD1, C1orf87, CNTN6, RELL1, NCAM1, ARHGAP21, DCUN1D1, PDE1A, CDC50CP, GREM2, CHD6, LOC646736, GXYLT1, ELL,
NUB1, TACR1, RSU1, SULF2, TPRG1, MAGI2, TECR, DYSF, SORBS2, NKAIN2, APCDD1L, FBLN1, CHODL, TULP4, MRPL53, CLHC1, MOGS, B3GLCT, PCLO, RRP1B, NALCN, MYO5C, KCTD14, LPCAT1, CDH23,
RAD51B, IYD, MUC22, BTBD8

Gene set: selective immunoglobulin deficiency disease
Link: http://jjwanglab.org/gwasdb/gwasdb2/gwasdb2/go_trait/DOID:6025
